fungal infectious disease
Rattus norvegicus, Rat Genome Database disease ontology annotations

A disease by infectious agent that results in infection, has material basis in Fungi, which pass the resistance barriers of the human or animal body.

Identifier: DOID:1564
Synonyms: Fungal Disease; fungal diseases; Fungal Infection; fungal infections; Fungus Disease; Fungus Diseases
Parent terms: is a Bacterial Infections and Mycoses
Child terms with annotated genes: cutaneous mycosis (73); subcutaneous mycosis (4); systemic mycosis (105); infective endocarditis (1); osteomyelitis (19); cryptococcosis (14); Central Nervous System Fungal Infections (3); Fungal Eye Infections (6); Zygomycosis (1); Fungal Lung Diseases (62); Invasive Fungal Infections (40); Pneumocystis Infections (16)
Evidence codes: ISO sequence orthology

Genes annotated directly (5):
- Ccl20 (C-C motif chemokine ligand 20): ISO PMID:22287435
- Mbl2 (mannose binding lectin 2): treatment, ISO PMID:24886325
- Ccr6 (C-C motif chemokine receptor 6): ISO PMID:22287435
- Ccl2 (C-C motif chemokine ligand 2): ISO PMID:22287435
- Ccr2 (C-C motif chemokine receptor 2): ISO PMID:22287435

Further genes annotated to more specific terms (125):
Gc, Il1rl1, Traf3ip2, Ncr1, Cdc45, Chit1, Itgam, Ccl7, Il17ra, Fgf2, Zc3h12a, Plat, Marco, Il6st, Glb1, Rnu6atac, Ripk3, Cd209d, Ccl19, Lpin2, Cfb, Ptx3, Icam1, Jak3, Kcnq3,
Tlr2, Dock8, Ada, Cftr, Cd86, Mlkl, Csf2, Sftpc, Tlr9, Tnr, Card9, C3, Cd274, Il21, Acyp2, Gata2, Stat3, Il15, Ifng, Mbl1, Il23a, Zbtb46, Pdcd1, Vegfa, Dennd1b,
Aire, Mmp9, Azin1, Pstpip2, Ager, Cxcr3, Il21r, Muc1, Cybb, Chia, Cxcl15, Hbb-b1, Chrm2, Crlf2, Tlr6, RT1-Bb, Rela, Cd1d1, Mmp2, Stat1, Lcn2, Elane, Cd28, Ccr1, Mapk8,
Il33, Il17a, Sftpa1, Nfkbia, Tlr4, Mynn, Il4r, Il1r1, Il1b, Crp, Sftpd, Il18, RT1-Db1, Btk, Ccl17, C5, Mpo, Trem1, Ighe, Pdcd1lg2, Il13, Ptgdr2, Tlr1, Comt, Tnfrsf1a,
Itih4, Tslp, Samd9, Ccr7, Il17f, Cd40, Ephb2, Il2rg, S100b, Il1rn, Ptch1, Clec1a, Cyp2c6, Nos2, Ltf, Clec7a, Tert, Il17rc, RT1-CE13, Sftpb, Ccr5, Tnf, Il1a, Cebpb, Ido1
